Organism: Homo sapiens
Source: Enrichr library MAGMA Drugs and Diseases
Set type: genes mapped to variants associated with a trait
Resource: https://github.com/nybell/drugsets/tree/main/DATA/GENESETS

Genes (13):
NFKB1, TSHB, NOS1, KCTD12, GABBR2, BDNF, TAC1, FOS, KCTD16, NFE2L2, KCTD8, GCG, GABBR1

Gene list: Multiple Sclerosis
